Disease: Retinal nonattachment
Species: Homo sapiens
Database: DisGeNET, all sources
UMLS: C4021563
Class: Congenital Abnormality

Score 0.1 to 0.3 (7):
- AKT1 (AKT serine/threonine kinase 1)
- IMPG1 (interphotoreceptor matrix proteoglycan 1)
- PTEN (phosphatase and tensin homolog)
- PRPH2 (peripherin 2)
- BEST1 (bestrophin 1)
- IMPG2 (interphotoreceptor matrix proteoglycan 2)
- ATOH7 (atonal bHLH transcription factor 7)
